# protein serine/threonine phosphatase complex

Organism: Homo sapiens
Source: Gene Ontology annotations
Aspect: cellular component
Evidence codes: IBA biological aspect of ancestor; IDA direct assay; IEA electronic annotation; NAS non-traceable author statement

A complex, normally consisting of a catalytic and a regulatory subunit, which catalyzes the removal of a phosphate group from a serine or threonine residue of a protein.

Genes annotated directly (14):
- AKAP5 (A-kinase anchoring protein 5): part of, NAS PMID:22343722
- ANKRD28 (ankyrin repeat domain 28): part of, IDA PMID:35512830
- PPP2CA (protein phosphatase 2 catalytic subunit alpha): part of, IDA PMID:28167675
- PPP2R1A (protein phosphatase 2 scaffold subunit Aalpha): part of, IDA PMID:28167675
- PPP2R2A (protein phosphatase 2 regulatory subunit Balpha): part of, IDA PMID:28167675; IEA
- PPP2R2B (protein phosphatase 2 regulatory subunit Bbeta): part of, IEA
- PPP2R2C (protein phosphatase 2 regulatory subunit Bgamma): part of, IEA
- PPP2R2D (protein phosphatase 2 regulatory subunit Bdelta): part of, IEA
- PPP3CA (protein phosphatase 3 catalytic subunit alpha): part of, NAS PMID:22343722
- PPP3CB (protein phosphatase 3 catalytic subunit beta): part of, NAS PMID:22343722
- PPP3CC (protein phosphatase 3 catalytic subunit gamma): part of, NAS PMID:22343722
- PPP3R1 (protein phosphatase 3 regulatory subunit B, alpha): part of, NAS PMID:22343722
- PPP3R2 (protein phosphatase 3 regulatory subunit B, beta): part of, NAS PMID:22343722
- PPP4R4 (protein phosphatase 4 regulatory subunit 4): part of, IDA PMID:18715871; IBA

Further genes annotated to more specific terms (46):
PPP2R1B PPP2CB CNEP1R1 HRAS PPP1R3C SHOC2 PPP1R15A CTDNEP1 WDR82 PPP1R15B PPP2R5E PPP4R3A PPP2R5C MRAS PPP1R9B PDP1 KRAS PTPA TOX4 PRR3 PPP4R2 PPP1R3F PPP1R10 ITPR1 PPP2R5D
PPP1R3B PPP2R3B PPP1CC PPP1R3D PPP1CB PPP1R3A PPP4R3C PDPR PPP2R5A PPP2R5B NCK1 PPP4R3B PPP1CA IER5 PPP2R3A NKD1 PPP1R3E PPP4R1 PPP1R12A PPP4C PPP1R3G

Identifier: GO:0008287
Parent terms: is a phosphatase complex
Child terms with annotated genes: protein phosphatase type 2A complex (18); protein phosphatase type 1 complex (23); calcineurin complex (6); protein phosphatase 4 complex (6); pyruvate dehydrogenase (lipoamide) phosphatase complex (2); Nem1-Spo7 phosphatase complex (2)
